Gene list: Aminotran 1 2
Species: Saccharomyces cerevisiae
Database: YeastEnrichr library Pfam Domains 2019
Set type: genes whose proteins contain a domain or belong to a family

Genes (11):
LCB2, ALT1, AAT1, LCB1, BNA3, HIS5, ARO9, AAT2, HEM1, ARO8, ALT2
